Organism: Xenopus tropicalis
Source: Gene Ontology annotations
Aspect: cellular component
Evidence codes: IBA biological aspect of ancestor; IEA electronic annotation

Genes annotated directly: part of, IEA; IBA (7):
tnni1, tnni2, tnni1.2, tnnt3, tnnt2, tnni3, tnnt1

Further genes annotated to more specific terms (1):
tnnc1

GO term: troponin complex
A complex of accessory proteins (typically troponin T, troponin I and troponin C) found associated with actin in muscle thin filaments; involved in calcium regulation of muscle contraction.
Identifier: GO:0005861
Parent terms: is a protein-containing complex; part of striated muscle thin filament
Child terms with annotated genes: cardiac Troponin complex (1)
